amino acid biosynthetic process
Danio rerio, Gene Ontology annotations

The chemical reactions and pathways resulting in the formation of amino acids, organic acids containing one or more amino substituents.

Identifier: GO:0008652
Synonyms: amino acid anabolism; amino acid biosynthesis; amino acid formation; amino acid synthesis; cellular amino acid biosynthetic process
Parent terms: is a amino acid metabolic process; is a biosynthetic process
Child terms with annotated genes: aspartate family amino acid biosynthetic process (4); serine family amino acid biosynthetic process (4); glutamate family amino acid biosynthetic process (10); GABA biosynthetic process (4); L-selenocysteine biosynthetic process (2); L-citrulline biosynthetic process (1); beta-alanine biosynthetic process (1)
Aspect: biological process
Evidence codes: IEA electronic annotation

Genes annotated directly (1):
- aldh18a1 (aldehyde dehydrogenase 18 family, member A1): involved in, IEA

Further genes annotated to more specific terms (22):
pycr1a, pnpo, sephs3, cth, pycr3, otc, sephs1, phgdh, gad2, cbsb, mtrr, gad1a, asns, pycr1b, ass1, oat, glulc, mthfr, gad3, got1l1, dpydb, nags
